Organism: Homo sapiens
Source: miEAA, miRTarBase mature

microRNAs (81):
hsa-let-7b-5p, hsa-miR-124-3p, hsa-miR-133a-3p, hsa-miR-153-5p, hsa-miR-155-5p, hsa-miR-15a-5p, hsa-miR-15b-5p, hsa-miR-16-5p, hsa-miR-186-5p, hsa-miR-18a-5p, hsa-miR-1910-3p, hsa-miR-193b-5p, hsa-miR-195-5p, hsa-miR-208a-5p, hsa-miR-208b-5p, hsa-miR-218-5p, hsa-miR-2467-3p, hsa-miR-25-3p, hsa-miR-2681-5p, hsa-miR-302f, hsa-miR-3064-3p, hsa-miR-3133, hsa-miR-3140-3p, hsa-miR-32-3p, hsa-miR-32-5p,
hsa-miR-320a-3p, hsa-miR-320b, hsa-miR-320c, hsa-miR-320d, hsa-miR-3609, hsa-miR-3622a-3p, hsa-miR-3622b-3p, hsa-miR-363-3p, hsa-miR-367-3p, hsa-miR-3680-3p, hsa-miR-3714, hsa-miR-375-3p, hsa-miR-3923, hsa-miR-424-5p, hsa-miR-4318, hsa-miR-4429, hsa-miR-4446-5p, hsa-miR-4468, hsa-miR-4474-3p, hsa-miR-450b-5p, hsa-miR-4693-5p, hsa-miR-4708-3p, hsa-miR-4715-3p, hsa-miR-4742-5p, hsa-miR-4760-5p,
hsa-miR-4774-5p, hsa-miR-490-3p, hsa-miR-497-5p, hsa-miR-507, hsa-miR-532-5p, hsa-miR-545-3p, hsa-miR-548ac, hsa-miR-548ah-5p, hsa-miR-548bb-3p, hsa-miR-548d-3p, hsa-miR-548h-3p, hsa-miR-548z, hsa-miR-557, hsa-miR-5585-3p, hsa-miR-561-3p, hsa-miR-6077, hsa-miR-619-3p, hsa-miR-6511a-5p, hsa-miR-6511b-5p, hsa-miR-6765-3p, hsa-miR-6809-5p, hsa-miR-6811-5p, hsa-miR-6814-5p, hsa-miR-6815-3p, hsa-miR-6838-5p,
hsa-miR-7-5p, hsa-miR-8061, hsa-miR-892a, hsa-miR-9-3p, hsa-miR-92a-3p, hsa-miR-92b-3p

microRNA set: RBPJ
